Set: coenzyme
Species: Homo sapiens
Database: Harmonizome dataset GeneRIF Biological Term Annotations
Set type: biological term
Association: gene-biological term associations from literature-supported statements describing functions of genes
Measurement: association by literature curation

Genes (46):
AGXT, AIFM1, AIFM2, ALDH1L1, AMACR, BAAT, BID, CAPN1, CAT, CHAT, COASY, COQ10A, COQ8A, DBI, DDC, DHDH, ECI1, EP300, FADS1, FAS, FASLG, FOXO1, GPX1, HMGCR, HSD3B1,
MCCC1, MTHFR, MTRR, NCOA2, NEWENTRY, NOX1, NPPB, NR0B2, NR5A2, PDSS1, PDSS2, PLAGL1, POR, SAT2, SCD, SOD1, SORD, TJP2, TP53, VCP, VNN1
